microRNA set: CARD domain binding
Species: Homo sapiens
Database: miEAA, miRPathDB GO Molecular function mature

microRNAs (1):
hsa-miR-34a-5p
